# posterior abdomen determination

Organism: Drosophila melanogaster
Source: Gene Ontology annotations
Aspect: biological process
Evidence codes: IMP mutant phenotype

The regionalization process in which the posterior (abdominal) regions of the embryo are specified by the gap genes.

Genes annotated directly (1):
- osk (oskar): involved in, IMP PMID:16835436; IMP PMID:3093084

Identifier: GO:0007359
Parent terms: is a anterior/posterior pattern specification; part of zygotic determination of anterior/posterior axis, embryo
